Organism: Homo sapiens
Source: miEAA, miRWalk GO mature

microRNAs (97):
- hsa-let-7a-5p
- hsa-let-7b-5p
- hsa-let-7d-5p
- hsa-let-7e-5p
- hsa-let-7f-5p
- hsa-miR-1-3p
- hsa-miR-100-5p
- hsa-miR-101-3p
- hsa-miR-103a-3p
- hsa-miR-106b-5p
- hsa-miR-10a-5p
- hsa-miR-10b-5p
- hsa-miR-1180-3p
- hsa-miR-122-5p
- hsa-miR-1226-3p
- hsa-miR-1229-3p
- hsa-miR-124-3p
- hsa-miR-125a-5p
- hsa-miR-125b-2-3p
- hsa-miR-125b-5p
- hsa-miR-1260b
- hsa-miR-128-3p
- hsa-miR-1301-3p
- hsa-miR-1303
- hsa-miR-140-3p
- hsa-miR-141-3p
- hsa-miR-145-5p
- hsa-miR-148a-3p
- hsa-miR-148b-3p
- hsa-miR-149-5p
- hsa-miR-151a-3p
- hsa-miR-16-5p
- hsa-miR-17-5p
- hsa-miR-181a-5p
- hsa-miR-181b-5p
- hsa-miR-182-5p
- hsa-miR-183-5p
- hsa-miR-186-5p
- hsa-miR-18a-3p
- hsa-miR-192-5p
- hsa-miR-193b-3p
- hsa-miR-196a-5p
- hsa-miR-197-3p
- hsa-miR-19b-3p
- hsa-miR-200a-3p
- hsa-miR-200b-3p
- hsa-miR-200c-3p
- hsa-miR-204-5p
- hsa-miR-20a-5p
- hsa-miR-21-5p
- hsa-miR-215-5p
- hsa-miR-221-3p
- hsa-miR-222-3p
- hsa-miR-23a-3p
- hsa-miR-23b-3p
- hsa-miR-24-3p
- hsa-miR-26a-5p
- hsa-miR-26b-5p
- hsa-miR-27a-3p
- hsa-miR-29a-3p
- hsa-miR-29c-5p
- hsa-miR-30a-5p
- hsa-miR-30b-5p
- hsa-miR-30c-5p
- hsa-miR-32-5p
- hsa-miR-320a-3p
- hsa-miR-324-5p
- hsa-miR-330-3p
- hsa-miR-331-3p
- hsa-miR-335-5p
- hsa-miR-339-5p
- hsa-miR-342-5p
- hsa-miR-346
- hsa-miR-34a-5p
- hsa-miR-361-5p
- hsa-miR-365a-3p
- hsa-miR-373-3p
- hsa-miR-374a-5p
- hsa-miR-375-3p
- hsa-miR-423-5p
- hsa-miR-429
- hsa-miR-454-5p
- hsa-miR-455-3p
- hsa-miR-484
- hsa-miR-574-3p
- hsa-miR-615-3p
- hsa-miR-652-3p
- hsa-miR-671-5p
- hsa-miR-7-5p
- hsa-miR-744-5p
- hsa-miR-877-3p
- hsa-miR-877-5p
- hsa-miR-92a-3p
- hsa-miR-93-3p
- hsa-miR-93-5p
- hsa-miR-935
- hsa-miR-98-5p

microRNA set: GO0004221 ubiquitin thiolesterase activity
